resistance to chemicals: increased (clotrimazole)
Nakaseomyces glabratus CBS 138, Candida Genome Database phenotype annotations

Parent terms: is a resistance to chemicals: increased

Genes whose perturbation gives this phenotype (1):
- PGS1 (CDP-diacylglycerol--glycerol-3-phosphate 3-phosphatidyltransferase): null, haploid, classical genetics PMID:18343926
